Organism: Drosophila melanogaster
Source: Alliance of Genome Resources curated wild-type expression

Genes expressed here (5):
- fest (wurstfest): (adult stage, in situ reporter) PMID:26443637
- CG11700 (uncharacterized protein): (spermatogenesis, RNA in situ) PMID:23884444; (adult stage, RNA in situ) PMID:23884444
- Ste12DOR (Stellate 12D orphon): (adult stage, RNA in situ) PMID:15254241
- Rbp4 (RNA-binding protein 4): (adult stage, in situ reporter) PMID:26443637
- bam (bag of marbles): (spermatogenesis, in situ reporter) PMID:17360778; (adult stage, in situ reporter) PMID:17360778

Structure: polar primary spermatocyte
Early primary spermatocyte with a spherical, asymmetrically placed nucleus and with mitochondria aggregated at the pole of the cell opposite the nucleus. The second nuclear membrane has started to form, the nucleolus is compact with few cavities and the centrioles are in the central region of the cell.
Identifier: FBbt:00057167
Synonyms: polar spermatocyte
Parent terms: is a primary spermatocyte; part of polar primary spermatocyte cyst
